GOBP_REGULATION_OF_B_CELL_RECEPTOR_SIGNALING_PATHWAY
Homo sapiens, MSigDB 2026.2.Hs, GO biological process

regulation of B cell receptor signaling pathway

Exact source: GO:0050855

Members (23):
CD19, CD22, CD300A, CD5, CD72, CD81, FCGR2B, FCMR, FCRL3, FOXP1, GCSAM, GCSAML, GPS2, LPXN, LYN, MIR18A, MIR19A, MIR34A, NFAM1, PRKCH, PTPN22, PTPN6, STAP1
